# medica 16

Organism: Homo sapiens
Source: Probes & Drugs

Targets (4):
- ACLY (ATP citrate lyase): biochemical pActivity 5.52
- CPT2 (carnitine palmitoyltransferase 2): biochemical pActivity 4.8
- FBXO3 (F-box protein 3): biochemical pActivity 4.75
- FFAR1 (free fatty acid receptor 1): agonist; biochemical pActivity 5.9; cellular pActivity 5.91
